Transcription factor: HLF (HLF transcription factor, PAR bZIP family member)
Species: Homo sapiens
Database: ChEA3 tissue library, heart
Content: genes co-expressed with the factor in samples of this tissue

Co-expressed genes (300):
DBT, ST8SIA5, GPRASP1, C1QTNF7, HSPA7, FBXO48, RTEL1-TNFRSF6B, REEP1, TMEM156, MUC6, HDHD3, DEFA1, TATDN2P1, OR2Z1, RP11-76E16.2, PPIAP7, RAD51AP1P1, AFG3L2P1, CTD-2086L14.1, RP11-434D2.9, MUCL3, NOX5, PRPH, POU6F2, MUTYH,
MYO1H, IL17RB, CDC50B, SACK1F, TTC23, RP11-566K19.9, LRRTM4, RSPH6A, TM4SF4, SLC27A2, AK9, CCNO, TMEM101, UBXN1, TUT1, POU2F2, ADCY4, ZNF831, SMG1P7, EFCAB12, MAP3K13, FAM174C, SNUPN, RP11-1212A22.4, AFF3,
KLHL6, RIPK1, SEC14L2, CNGB1, TG, ZNF366, FAF1, TGFB3, KBTBD11, MPPED2, FAM20A, PSMD10P3, MYO16, HPS5, HOXC6, PRPF3, DIP2C-AS1, HABP2, PRSS2, HEBP2, TICRR, MTCL1, CPVL, ATAD3B, DIO2,
TOR4A, FERRY3, SASH1, TVP23B, RP11-466J24.1, PKD1, WWP2, C10orf90, ARHGEF18, NEU3, SLC5A1, UTP11, SH3PXD2B, C1GALT1P1, SMARCAL1, APOBR, DSC3, AC110926.4, ERLIN2, ZNF605, NEK4, CACNA1I, ALOXE3, TTPAL, DTNA,
DNASE1, LARP7P3, AC008072.1, AP3M1, OTUD7B, ITGA4, PRSS59P, CFAP97, RP13-582O9.6, CIRSR, ANKRD13D, CCDC144NL, PLEKHA1, ADPRS, ICAM5, RP11-506B6.5, U66059.29, MARCHF4, ZCCHC3, METTL22, XAF1, PSKH1, GOLGA6C, PRSS22, DMWD,
SESN3, OPN4, DUT, DMKN, ZNF671, WDR3, FOXA2, SLC9A8, SPOCK2, FAM228B, TTC6, NADSYN1, PRSS3, AGBL4, GOLGA6L4, PKHD1L1, ACSM2B, ACSM2A, TAP2, ADH1A, AKIRIN2, NSD1, GTF2F1, CAPN10, REXO1L6P,
TENM2, RAG2, TMEM182, MICALL1, ENSA, CYP3A5, LGI4, STAB2, PPIAP25, FHOD1, RP11-5P22.1, ZBTB46, MTF1, ZNF280D, PCGF1, PLCB2, TBCK, WFDC1, GABBR2, ZC3H13, RBM6, SCARA3, KLHL25, TINCR, AKR1C1,
ALG1L1P, RASEF, SLC25A30, RNF150, MAOB, EPN1, RPGR, E2F7, DNAJC1, HECA, RCAN2, TRIM8, KAT2B, NCOA4, MYOM2, MYZAP, KEAP1, MCCC2, PXDNL, FBXO40, LRRC2, EIF4E3, SMCO1, NIBAN1, ASAH1,
CYP17A1, ITPRID2, RGS6, SLC41A1, LONP1, ACADM, SEMA7A, AQP7, AC087499.5, FITM2, MPC1, CD36, NDUFS1, PDE1C, HSDL2, LONRF2, GOT2, PPM1K, KLHL7, PKIA, ART3, GPD1L, ACADSB, NDRG4, TECRL,
CLCN4, CSGALNACT1, MYO10, SORBS1, KLHL31, CLIC5, SLC2A4, ASB15, VWC2, C11orf21, VPS53, PLCL1, MYOZ2, GTF2E2, PFKFB2, MFN2, RP11-124L9.2, PPTC7, NIPSNAP3B, SLC26A9, NPY6RP, OXCT1, LDB3, CALCOCO2, PPP1R1C,
DSC1, ADHFE1, DIP2A, SGCG, KCND3, MAP4, USP13, DDO, AKNA, CKMT2, INTS7, ABCA9, LMOD3, RIC3, TMEM143, RBFOX1, WWP1, AKAP1, HSBP1, PATJ, PTGR2, LYRM7, PRKN, PDP1, PFKM,
GALNT16, CFAP61, TMEM273, DLD, SLC16A7, ENPP4, NIPSNAP2, SLC6A6, ACO2, RETREG1, B3GALT2, ADPRHL1, ATPAF1, PIP5K1B, MAPKAPK3, TYRP1, ABLIM1, ARID1B, PHYH, SGCD, DGLUCY, CLEC16A, PTPN3, PDE3A, ABCD2
